# Golgi membrane (GO:0000139)

Organism: Caenorhabditis elegans
Source: WormEnrichr library GO Cellular Component 2018
Set type: genes annotated to a Gene Ontology cellular component

Genes (46):
aman-2, aman-3, C31H2.4, ceh-44, copg-1, E04F6.4, exl-1, F14E5.2, F30F8.10, F54C8.7, fut-1, glct-1, glct-2, glct-3, glct-4, glct-5, glct-6, golg-2, golg-5, gos-28, gphr-1, gphr-2, hpd-1, ile-1, ile-2,
M01F1.9, mans-1, mans-2, pgap-2, pmr-1, R06F6.8, rab-1, rab-19, rab-30, rab-33, rab-35, rab-39, rabr-1, rfgp-1, rnf-121, scm-1, sec-22, sqv-8, syx-5, Y51A2D.13, Y57G11C.22
